GO term: regulation of hematopoietic stem cell differentiation
Species: Homo sapiens
Database: Gene Ontology annotations
Description: Any process that modulates the frequency, rate or extent of hematopoietic stem cell differentiation.
Identifier: GO:1902036
Synonyms: regulation of haematopoietic stem cell differentiation; regulation of haemopoietic stem cell differentiation; regulation of hemopoietic stem cell differentiation
Parent terms: is a regulation of hematopoietic progenitor cell differentiation; is a regulation of stem cell differentiation
Regulates: regulates hematopoietic stem cell differentiation
Child terms with annotated genes: negative regulation of hematopoietic stem cell differentiation (5); positive regulation of hematopoietic stem cell differentiation (1)
Aspect: biological process
Evidence codes: IDA direct assay; IEA electronic annotation; IMP mutant phenotype; ISS sequence or structural similarity; TAS traceable author statement

Genes annotated directly (6):
- OSM (oncostatin M): involved in, TAS PMID:1542793
- ABL1 (ABL proto-oncogene 1, non-receptor tyrosine kinase): involved in, TAS
- PUS7 (pseudouridine synthase 7): involved in, IMP PMID:29628141
- SETD1A (SET domain containing 1A, histone lysine methyltransferase): involved in, IDA PMID:27141965
- METTL3 (methyltransferase 3, N6-adenosine-methyltransferase complex catalytic subunit): involved in, ISS
- ITCH (itchy E3 ubiquitin protein ligase): involved in, TAS

Genes annotated directly: involved in, ISS; IEA (4):
PRKDC, EIF2AK2, KAT5, YTHDF2

Further genes annotated to more specific terms (6):
FOXC1 HSPA9 N4BP2L2 NFE2L2 TCF15 TMSB4X
